protein homooligomerization (GO:0051260)
Caenorhabditis elegans, WormEnrichr library Coexpression Predicted GO Biological Process 2018

Set type: genes predicted for the term from their co-expression with genes already linked to it

Genes (167):
uba-1 lin-45 dhhc-6 pigo-1 usp-46 puf-3 fzr-1 gly-13 syx-18 zipt-11 nish-1 gex-3 rme-2 mtg-1 rtel-1 odr-8 puf-5 rde-1 bath-44 clk-2 ctns-1 ima-2 sqv-2 B0563.7 K12D12.5
F26F2.7 szy-20 nos-1 alfa-1 rrf-3 kca-1 hrde-1 eipr-1 trpp-6 cic-1 ced-7 lgc-29 vacl-14 snpc-1.2 fic-1 hrdl-1 nstp-1 rnp-8 dab-1 vps-25 imp-3 spn-4 lin-11 E02A10.3 pgs-1
puf-6 oma-2 fdps-1 hxk-1 madf-8 C04B4.2 rbg-3 puf-8 T03F1.12 nmrk-1 xpf-1 nekl-2 sun-1 sqv-1 abi-1 cpg-1 chl-1 egg-4 srh-291 fsn-1 bec-1 lst-4 T05H10.1 orc-1 gon-14
daz-1 ikke-1 rcor-1 sar-1 trpp-10 toca-2 zif-1 F55C10.5 spd-3 aak-1 let-99 rars-2 szy-4 mex-6 T07F8.4 srgp-1 cec-10 gap-3 chin-1 cln-3.2 edc-3 C47E12.2 F52C6.3 spe-39 kars-1
ints-2 erl-1 vha-7 cdc-7 sand-1 ptr-2 cpar-1 tbcd-1 wee-1.3 slfl-5 cyld-1 farl-11 gla-3 him-3 hpo-9 F53A9.8 mtm-6 cki-2 calf-1 cogc-2 tdc-1 zipt-7.1 mrp-4 moc-3 sel-12
ZC266.1 nfx-1 sqv-5 ZK973.1 C32E8.9 rml-1 aka-1 swah-1 pigt-1 Y73B6BL.29 exos-3 unc-42 ooc-3 xpa-1 glp-1 nud-2 pms-2 inpp-1 vps-51 scrm-1 mre-11 sel-5 sinh-1 egg-5 gpa-9
C01F1.6 zyg-11 taf-11.3 mut-14 tmem-218 T24C4.5 acly-2 ocrl-1 fax-1 pkc-3 wrn-1 ins-7 acl-2 atx-3 srh-68 tag-296 hpr-17
